Organism: Homo sapiens
Source: Enrichr library Enrichr Users Contributed Lists 2020
Set type: gene lists contributed by users
Resource: https://maayanlab.cloud/Enrichr

Genes (47):
- ACTB (actin beta)
- AGR2 (anterior gradient 2, protein disulphide isomerase family member)
- B2M (beta-2-microglobulin)
- BST2 (bone marrow stromal cell antigen 2)
- CD74 (CD74 molecule)
- CDH1 (cadherin 1)
- CDK4 (cyclin dependent kinase 4)
- CFH (complement factor H)
- CLDN1 (claudin 1)
- CP (ceruloplasmin)
- CTSA (cathepsin A)
- CTSB (cathepsin B)
- ERLIN2 (ER lipid raft associated 2)
- GAPDH (glyceraldehyde-3-phosphate dehydrogenase)
- IFI27 (interferon alpha inducible protein 27)
- IFI27L1 (interferon alpha inducible protein 27 like 1)
- IFI27L2 (interferon alpha inducible protein 27 like 2)
- IFI44L (interferon induced protein 44 like)
- IFITM1 (interferon induced transmembrane protein 1)
- IFITM3 (interferon induced transmembrane protein 3)
- IGF2 (insulin like growth factor 2)
- ITGA2 (integrin subunit alpha 2)
- ITGB8 (integrin subunit beta 8)
- KLHDC7B (kelch domain containing 7B)
- LAMB3 (laminin subunit beta 3)
- LGALS3BP (galectin 3 binding protein)
- LY6E (lymphocyte antigen 6 family member E)
- MIF (macrophage migration inhibitory factor)
- MNDA (myeloid cell nuclear differentiation antigen)
- OAS3 (2'-5'-oligoadenylate synthetase 3)
- OS9 (OS9 endoplasmic reticulum lectin)
- PERP (p53 apoptosis effector related to PMP22)
- PFN1 (profilin 1)
- PPDPF (pancreatic progenitor cell differentiation and proliferation factor)
- PPIA (peptidylprolyl isomerase A)
- PTMA (prothymosin alpha)
- PYHIN1 (pyrin and HIN domain family member 1)
- S100A2 (S100 calcium binding protein A2)
- SEZ6L2 (seizure related 6 homolog like 2)
- SLC38A2 (solute carrier family 38 member 2)
- SPINT2 (serine peptidase inhibitor, Kunitz type 2)
- THBS1 (thrombospondin 1)
- TMSB10 (thymosin beta 10)
- TMSB4X (thymosin beta 4 X-linked)
- TPI1 (triosephosphate isomerase 1)
- WFDC2 (WAP four-disulfide core domain 2)
- XAF1 (XIAP associated factor 1)

Gene set: Top50 AP-high
